Gene set: Pulmicort Nebuamp TTD 00010388
Species: Homo sapiens
Database: Enrichr library DSigDB
Set type: genes related to a drug: targets, kinase assay hits, perturbation signatures and literature links
Resource: http://tanlab.ucdenver.edu/DSigDB/DSigDBv1.0/

Genes (13):
MAP3K3, ABCB1, CFTR, CYP3A4, CYP2C19, CYP1A2, CYP2C9, CYP2D6, TRHR, NR3C1, STAT1, STAT3, IL1B
